Organism: Rattus norvegicus
Source: miEAA, miRWalk GO mature

microRNAs (1):
- rno-miR-494-3p

microRNA set: GO0030916 otic vesicle formation
